# abnormal mitosis following normal mitosis

Organism: Schizosaccharomyces pombe
Source: PomBase single-locus phenotype annotations

A cellular process phenotype in which mitosis takes place abnormally after the cell has undergone a normal mitotic nuclear division and passed through the subsequent mitotic interphase.

Genes whose perturbation gives this phenotype (2):
- cnd2 (condensin complex non-SMC subunit Cnd2): cnd2-1 (amino_acid_mutation, Not assayed or wild type, microscopy) PMID:12000964
- alp1 (tubulin-specific chaperone cofactor D Alp1): alp1-1315 (unknown, Not assayed or wild type, microscopy) PMID:19330768

Further genes annotated to more specific terms (7):
bub1, bub3, mad1, mis4, mph1, rad51, rad52

Identifier: FYPO:0004588
Synonyms: abnormal mitosis following normal mitosis and interphase; abnormal mitosis following normal mitosis and passage through mitotic G1 phase; abnormal mitosis following normal mitosis during vegetative growth; abnormal mitotic nuclear division following normal mitotic nuclear division; abnormal nuclear division following normal nuclear division during mitotic cell cycle
Parent terms: is a abnormal mitosis; is a abnormal vegetative cell phenotype following normal mitosis
Child terms with annotated genes: unequal mitotic sister chromatid segregation following normal mitosis (7)
